Set: Short stature mental retardation eye anomalies
Species: Homo sapiens
Database: Enrichr library Rare Diseases AutoRIF ARCHS4 Predictions
Set type: genes associated with a disease
Resource: https://amp.pharm.mssm.edu/geneshot/

Genes (200):
PIK3C2A, ZNF507, ARHGAP35, NF1, SRCAP, RAPGEF2, RERE, MIB1, APC, FAT1, SMG1, KMT2A, PTPRG, PTPRD, SHC3, SPIN1, PCM1, TRIO, AFAP1, KDM3B, MAP2, JMY, TCF20, ANK2, NIPBL,
USP24, EIF4G2, GTF2I, HNRNPU, RNF169, KAT6A, ZYG11B, PANK3, WDR26, AP2B1, MTOR, BMPR2, SPEN, APBB2, OGA, RABGAP1, NUFIP2, IPO7, DDX17, MEGF8, STRN, FMNL2, PRRC2B, CBX5, NAV2,
TNRC6A, FBXW11, MED13L, RC3H2, SYT11, CSNK1E, HERC1, NSD1, MTCL2, MPRIP, XPO1, SCRN1, PTPRS, UBQLN1, CLASP2, ZNF704, MAP4K5, AGAP1, ADGRL2, MPDZ, ARHGAP5, MYH10, TRIP12, UBR4, SECISBP2L,
SKI, QKI, HUWE1, NUCKS1, POGZ, CCDC14, ANKRD50, AFF4, CDC42BPB, MYCBP2, CAMSAP1, GLI3, CEP170, DOCK3, DOCK1, WASF3, CLASP1, EFNB2, SASH1, NSD2, PAFAH1B1, SACS, NLK, NEO1, ZCCHC14,
PKP4, POU3F3, LMTK2, UBXN7, GSK3B, PTK2, MACF1, ALMS1, DLG1, YLPM1, CIT, PTPN13, ZBTB18, KIF13A, RALGAPB, FAM168A, WNK1, WDFY3, ANKRD17, MAP4K4, ASCC3, HECTD4, EP400, ASAP2, FAM168B,
RIF1, SPTAN1, SYNE2, DYNC1H1, HIPK2, KIF5B, TANC2, PPP3R1, TNKS, NCKAP1, CKAP5, DCHS1, NFAT5, FEM1B, EXOC6B, IGF2BP2, RANBP2, AKAP11, GTF2IP4, ARHGAP21, VPS13D, HERC2, KIF3C, RBFOX2, AKT3,
TNPO1, FAT4, CNOT1, LRP6, AHCTF1, PTPN11, CLCN3, UBR3, ZMYM4, APP, EP300, MED13, ARHGEF12, MAP4, ZKSCAN8, SLK, CHD7, RLIM, NLGN2, QSER1, TRRAP, ZSWIM6, EIF4G3, SPAG9, ZFYVE9,
AMOTL1, CAMSAP2, TEAD1, DYNC1LI2, TAOK1, FMR1, BIRC6, FOXO3, PSD3, AFDN, HECTD1, TRIM2, SPTBN1, CHD4, DST, CEP350, PHLPP1, GATAD2B, BLTP1, TJP1, YWHAG, UBR5, SFPQ, KIF1B, MEX3C
